Gene list: organism temperature response variant WBPhenotype:0000146
Species: Caenorhabditis elegans
Database: WormEnrichr library Phenotypes WormBase 2018
Set type: genes associated with a phenotype

Genes (18):
hsf-1, daf-19, hacd-1, skn-1, jmjd-3.1, srtx-1, dcr-1, mdt-15, mttu-1, ech-7, nhr-27, pcyt-1, B0035.20, rpn-10, fat-7, cept-1, spe-26, nhr-49
